Gene set: tibialis
Species: Homo sapiens
Database: Harmonizome dataset TISSUES Text-mining Tissue Protein Expression Evidence Scores
Description: Either of two muscles of the calf of the leg. (BRENDA Tissue and Enzyme Source Ontology, BTO_0000864)
Set type: tissue
Association: protein-tissue associations from automated text-mining of biomedical literature
Measurement: association by text-mining

Genes (342):
DMD, CAPN15, MSTN, MYOG, FBXO32, MYOD1, CS, GNE, PFKM, DNAH8, CST7, TBC1D1, INS, PAX7, TBC1D14, MYH4, MYBPC1, UCP3, ACHE, DYSF, YIPF1, IGF1, MYH6, HK1, FABP3,
TBC1D4, BAG2, CASQ2, MYF5, ZFPM1, TRIM63, PVALB, GLB1, RAPSN, SLC16A4, ATG13, PYGB, PYGL, ELP1, PYGM, SLC16A3, CKM, SNTA1, AKT1, BCHE, MUSK, CA3, CARD16, CACNA1S, MDH2,
MYF6, MDH1, PSMD3, GABARAPL1, CASQ1, PMP22, SLMAP, OXCT1, PLBD1, ASPSCR1, RYR1, NEB, GRTP1, UTRN, LCOR, MYH7, TTN, FOXO3, BAG1, DNAJC22, MB, AKIRIN1, ACTG1, ARL2BP, COLQ,
VPS26A, RPS6KB1, RPS6, ACKR1, ATIC, PLIN5, DAG1, DGAT1, ACTB, MYH3, UTP3, PPARGC1A, RDH11, SMPX, CDC16, MTOR, UCP2, FXYD1, TLL2, HADH, VEGFA, MAP1LC3B, CAV3, IRS1, FHL3,
ENO3, MMP2, PDK4, ALPG, ALPL, ALPP, QDPR, PSG2, ANKLE1, CORO1A, SGCA, USP28, UBE2E2, TSPAN7, MYOT, HK2, GGT2P, TSPO, DNM2, TMOD4, TRDN, PCNA, FOXO1, TMEM43, TPM2,
FKRP, GUSB, NFATC1, ZC3H12D, FOXH1, PARVA, TFAM, HBA2, PRSS23, UBR2, PKLR, GAPDH, SPTB, ALB, TES, DACH2, CSRP3, MYL1, JMJD6, PPARG, TIMM23, RAD23A, FTMT, DLGAP1, FGF2,
PKM, VEGFB, EIF4EBP1, ARPP21, FBP2, CTSC, TLL1, CYP4F22, MBNL1, ALKBH1, EIF3F, SSRP1, TMOD3, GAST, ATG12, CFAP410, S100A1, CRYAB, NAAA, MAVS, CABIN1, MYOM1, HADHA, NIPA1, MYOZ1,
MUSTN1, LDHAL6B, ULK1, ARHGEF25, USP6, EPYC, TRIM72, HSPA14, UBE2H, XG, PAX3, PRRC2A, SGCD, BAG5, LDHB, MON1A, SOD2, MRI1, ABCC9, RYR3, ABCC2, CNDP2, LDHC, COX4I1, TMX1,
CEBPZ, SIRT1, SMAD2, SGCG, ACP3, CASP3, NMS, RUVBL2, MTM1, NAT10, MEOX1, BMP2K, MSLNL, HSPA4, GAA, SLC16A1, PNMA2, PPARD, PFN2, ATG5, CEP104, ATP2A1, SNRPA, BECN1, CLEC3B,
LDHAL6A, PFKFB1, CTSL, AKT2, CALM3, CALM2, SLC15A3, ACADL, EMD, CALM1, ANKRD2, MYL11, MYEF2, CNDP1, CALCA, DEGS1, MEF2A, ZFR, GGT1, IDH2, CHRDL2, CPN1, DES, PPP3CA, EXT1,
MMP10, BAX, GRM5, DCN, GLUL, NOS1, INSR, HIF1A, NOS3, MET, APPL1, CFL2, TMOD1, CHRNE, SCARB2, PEA15, TOMM20, RB1CC1, VIL1, PFKFB3, EYA2, PPP1R1A, CSF2RA, PIK3C2A, IL10,
SHANK2, MBTPS2, HBA1, CD36, GAPDHS, F2, MYO1C, BBS2, MAS1, MMP9, NDEL1, LDHA, PGRMC2, KHK, KLF15, RPS19, AHNAK, TNF, BCKDHA, NOB1, GPX1, EIF2B5, PFKFB2, MYL2, CHAD,
FAS, NOTCH1, CLCN1, SP9, PTBP2, ITGA7, PEBP1, BNIP3, LAMA2, CDC5L, SCARB1, ADGRL4, SCN4A, HSPA1A, FKBP1A, SRMS, CYP27A1, BGN, ACAN, ADAMTS1, PTBP1, FLNA, VCAN, COL1A1, CAMP,
COL18A1, F8, MMP13, MMP3, LIPE, PLN, NALF2, PLIN2, OGDH, FGFR4, TPI1, ANKRD1, CAPN2, SORBS1, SMN2, KDR, FN1
